H4C2 (Homo sapiens): relations recorded in curated interaction databases (part 1 of 3)

H4C2 interacts with AAAS (BioGRID) [PMID 30804502]; AAR2 (BioGRID) [PMID 28515276]; AATF (BioGRID) [PMID 30804502, 31363146]; ABCC1 (BioGRID) [PMID 30804502]; ABCF2 (BioGRID) [PMID 30804502]; ABRAXAS1 (BioGRID) [PMID 30804502]; ACACB (IntAct/BioGRID) [PMID 28514442]; ACD (BioGRID) [PMID 30804502]; ACE (IntAct) [PMID 24502978]; ACE2 (BioGRID) [PMID 36057605]; ACIN1 (BioGRID) [PMID 30804502]; ACOT7 (IntAct) [PMID 24502978]; ACSBG1 (IntAct) [PMID 24502978]; ACSL3 (BioGRID) [PMID 30804502]; ACTA1 (BioGRID) [PMID 30804502]; ACTB (BioGRID) [PMID 30804502]; ACTG1 (BioGRID) [PMID 23160995, 30804502]; ACTL6A (BioGRID) [PMID 30804502]; ACTL8 (BioGRID) [PMID 30804502]; ACTN2 (IntAct/BioGRID) [PMID 25910212]; ACTR5 (IntAct/BioGRID) [PMID 27248496, 29643506, 30804502]; ACTR6 (BioGRID) [PMID 30804502]; ACTR8 (BioGRID) [PMID 27248496, 30804502]; ADAR (BioGRID) [PMID 30804502]; ADIPOQ (BIND) [PMID 15688037].
H4C2 interacts with ADNP (BioGRID) [PMID 30804502]; AFG1L (BIND) [PMID 15688035]; AFG2A (BioGRID) [PMID 30804502]; AFG2B (BioGRID) [PMID 30804502]; AFG3L2 (BioGRID) [PMID 30804502]; AGPAT2 (BioGRID) [PMID 30804502]; AGR2 (BioGRID) [PMID 30575818]; AHCTF1 (BioGRID) [PMID 30804502]; AHCYL1 (BioGRID) [PMID 35831314]; AHDC1 (BioGRID) [PMID 30804502]; AHNAK (BioGRID) [PMID 27248496, 30804502]; AHSA1 (IntAct) [PMID 24502978]; AIMP1 (BioGRID) [PMID 27248496]; AIMP2 (BioGRID) [PMID 30804502]; AKAP12 (BIND) [PMID 15688035]; AKAP8 (BioGRID) [PMID 30804502]; AKTIP (BioGRID) [PMID 27512140]; ALDH8A1 (BIND) [PMID 15688035]; ALYREF (BioGRID) [PMID 30804502]; ANAPC1 (BioGRID) [PMID 27248496, 30804502]; ANAPC10 (BioGRID) [PMID 30804502]; ANAPC15 (BioGRID) [PMID 30804502]; ANAPC16 (BioGRID) [PMID 30804502]; ANAPC2 (BioGRID) [PMID 30804502]; ANAPC5 (BioGRID) [PMID 30804502].
H4C2 interacts with ANAPC7 (BioGRID) [PMID 27248496, 30804502]; ANKRD11 (BioGRID) [PMID 30804502]; ANLN (BioGRID) [PMID 31586073]; ANP32A (BioGRID) [PMID 11163245, 15136563]; ANP32B (BioGRID) [PMID 18039846]; ANP32E (IntAct/BioGRID) [PMID 24463511, 27248496]; ANXA2 (BioGRID) [PMID 30804502]; AP2A1 (BioGRID) [PMID 30804502]; AP3B1 (BioGRID) [PMID 27248496]; APOBEC3C (BioGRID) [PMID 27248496]; APP (BioGRID) [PMID 21832049]; APTX (BioGRID) [PMID 30804502]; AR (BioGRID) [PMID 32814769]; ARAF (BioGRID) [PMID 29777862]; ARFIP1 (BioGRID) [PMID 22863883]; ARGLU1 (BioGRID) [PMID 30804502]; ARHGAP11A (BioGRID) [PMID 30804502]; ARHGAP24 (BioGRID) [PMID 36168627]; ARID1A (BioGRID) [PMID 27248496, 30804502]; ARID2 (BioGRID) [PMID 27248496]; ARID4A (BioGRID) [PMID 22247551, 30804502]; ARID4B (BioGRID) [PMID 30804502]; ARID5B (BioGRID) [PMID 30804502]; ARIH2 (BioGRID) [PMID 31253590]; ARL2 (BioGRID) [PMID 35844135].
H4C2 interacts with ARL6IP4 (BioGRID) [PMID 30804502]; ARL6IP6 (BioGRID) [PMID 30804502]; ARMC12 (BioGRID) [PMID 30026490]; ARNT (BioGRID) [PMID 30804502]; ARPC4 (BIND) [PMID 15688037]; ARRB1 (IntAct/BioGRID) [PMID 17620599]; ASB16 (BioGRID) [PMID 24337577]; ASB9 (BioGRID) [PMID 24337577]; ASF1A (BIND/IntAct/DIP/BioGRID) [PMID 15664198, 19862764, 20393127, 21724829, 22407294, 23075851 and 8 more]; ASF1B (IntAct/DIP/BioGRID) [PMID 20953179, 23075851, 24981860, 26167883, 28514442, 33961781 and 1 more]; ASH2L (BioGRID) [PMID 27248496, 30804502]; ASPH (BioGRID) [PMID 30804502]; ASXL1 (BioGRID) [PMID 36180891]; ASXL2 (BioGRID) [PMID 11742995, 17925393, 23431171, 26625199, 30804502, 36180891]; ASXL3 (BioGRID) [PMID 36180891]; ATAD2 (IntAct/BioGRID) [PMID 20855524, 24502978]; ATAD3A (BioGRID) [PMID 30804502]; ATAD5 (BioGRID) [PMID 27248496, 30804502]; ATF1 (BioGRID) [PMID 25192599, 30804502]; ATF2 (BioGRID) [PMID 30804502]; ATF3 (BioGRID) [PMID 30804502]; ATF7 (BioGRID) [PMID 30804502]; ATG5 (BioGRID) [PMID 33024031]; ATOH1 (IntAct) [PMID 25490446]; ATP1A1 (BioGRID) [PMID 27248496].
H4C2 interacts with ATP1A2 (IntAct/BioGRID) [PMID 28514442]; ATP1A4 (IntAct/BioGRID) [PMID 28514442]; ATP2A1 (IntAct/BioGRID) [PMID 28514442]; ATP2A2 (BioGRID) [PMID 30804502]; ATP5F1A (BioGRID) [PMID 30804502]; ATP5F1B (BioGRID) [PMID 30804502]; ATP5F1C (BioGRID) [PMID 30804502]; ATP5F1D (BioGRID) [PMID 30804502]; ATP5PD (BioGRID) [PMID 30804502]; ATP5PF (BioGRID) [PMID 30804502]; ATP5PO (BIND/BioGRID) [PMID 15345777, 30804502]; ATR (BioGRID) [PMID 30804502]; ATRX (IntAct/BioGRID) [PMID 23329831, 28514442, 30804502, 33961781]; ATXN7L2 (BioGRID) [PMID 30804502]; ATXN7L3 (BioGRID) [PMID 30804502]; AUP1 (BioGRID) [PMID 30804502]; AURKA (BioGRID) [PMID 30804502]; AURKB (BioGRID) [PMID 31586073]; BABAM1 (BioGRID) [PMID 30804502]; BABAM2 (BioGRID) [PMID 30804502]; BACH1 (BioGRID) [PMID 30804502]; BAG1 (BioGRID) [PMID 34428256]; BAG2 (BioGRID) [PMID 30804502]; BAGE3 (BIND) [PMID 15345777]; BANF1 (BioGRID) [PMID 30804502].
H4C2 interacts with BANP (BioGRID) [PMID 30804502]; BAP1 (BioGRID) [PMID 30804502, 35446349]; BARD1 (BioGRID) [PMID 30804502]; BASP1 (BioGRID) [PMID 27248496]; BAZ1A (BioGRID) [PMID 25533843, 27248496, 30804502]; BAZ1B (BioGRID) [PMID 30804502]; BAZ2A (BioGRID) [PMID 16085498, 30804502]; BAZ2B (BioGRID) [PMID 30804502]; BBX (BioGRID) [PMID 30804502]; BCAS2 (BioGRID) [PMID 30804502]; BCLAF1 (BioGRID) [PMID 30804502]; BCOR (BioGRID) [PMID 30804502]; BCORL1 (BioGRID) [PMID 30804502]; BEND3 (BioGRID) [PMID 30804502]; BHLHE40 (BioGRID) [PMID 30804502]; BIRC3 (BioGRID) [PMID 30948266]; BLM (BioGRID) [PMID 30804502]; BMAL1 (BioGRID) [PMID 30804502]; BMI1 (IntAct/BioGRID) [PMID 20601937, 24457600]; BPTF (IntAct/BioGRID) [PMID 21596426, 30804502]; BRCA1 (IntAct/BioGRID) [PMID 16628214, 30804502]; BRCC3 (BioGRID) [PMID 30804502]; BRD2 (BIND/IntAct/BioGRID) [PMID 14731392, 15688035, 17148447, 19766566, 20709061, 27248496 and 2 more]; BRD3 (BioGRID) [PMID 27248496, 30554943, 30804502]; BRD4 (IntAct/DIP/BioGRID) [PMID 12840145, 18500820, 19766566, 24361270, 24525235, 27248496 and 4 more].
H4C2 interacts with BRD7 (IntAct/BioGRID) [PMID 12489984, 27248496]; BRD8 (IntAct/BioGRID) [PMID 24463511, 30804502]; BRIX1 (BioGRID) [PMID 30804502]; BRMS1 (BioGRID) [PMID 30804502]; BRMS1L (BioGRID) [PMID 27248496, 30804502]; BRPF1 (IntAct) [PMID 25281266]; BRWD1 (BIND) [PMID 15345777]; BRWD3 (BioGRID) [PMID 31753913]; BTF3 (BioGRID) [PMID 33644029]; BTRC (BioGRID) [PMID 36199071]; BUB3 (BioGRID) [PMID 30804502]; BUD31 (BioGRID) [PMID 30804502]; C12orf43 (BioGRID) [PMID 30804502]; C14orf93 (BioGRID) [PMID 30804502]; C16orf87 (BioGRID) [PMID 30804502]; C17orf49 (BioGRID) [PMID 30804502]; C19orf53 (BioGRID) [PMID 30804502]; C1orf174 (BioGRID) [PMID 30804502]; C7orf50 (BioGRID) [PMID 30804502]; CABIN1 (BioGRID) [PMID 30804502]; CACNB3 (BIND) [PMID 15616580]; CACTIN (BioGRID) [PMID 30804502]; CAGE1 (BIND) [PMID 15688035]; CALM1 (BioGRID) [PMID 27248496, 30804502]; CALM2 (BioGRID) [PMID 27248496, 30804502].
H4C2 interacts with CALM3 (BioGRID) [PMID 27248496, 30804502]; CALR (BioGRID) [PMID 35831314]; CAMK2A (IntAct/BioGRID) [PMID 31980649]; CAMK2D (BioGRID) [PMID 27248496]; CAND1 (BioGRID) [PMID 21145461]; CARS1 (BioGRID) [PMID 22863883]; CASP8AP2 (BioGRID) [PMID 30804502]; CASZ1 (BioGRID) [PMID 30804502]; CBL (BioGRID) [PMID 36470425]; CBLL1 (BioGRID) [PMID 30804502]; CBX1 (IntAct/BioGRID) [PMID 21888893, 24981860, 27248496]; CBX2 (IntAct/BioGRID) [PMID 21282530]; CBX3 (IntAct/DIP/BioGRID) [PMID 14578449, 21531907, 21888893, 24981860, 27248496, 30804502]; CBX4 (BioGRID) [PMID 21282530, 30804502]; CBX5 (IntAct/DIP/BioGRID) [PMID 11336697, 15306854, 18404153, 21531907, 21888893, 24981860 and 3 more]; CBX6 (IntAct) [PMID 21282530]; CBX7 (BioGRID) [PMID 16537902]; CBX8 (IntAct/DIP/BioGRID) [PMID 21282530, 21531907, 30804502]; CCAR1 (BioGRID) [PMID 30804502]; CCAT1 (BioGRID) [PMID 34431227]; CCDC12 (BioGRID) [PMID 30804502]; CCDC14 (BIND) [PMID 15688037]; CCDC8 (BioGRID) [PMID 24711643]; CCDC86 (BioGRID) [PMID 27248496, 30804502]; CCN2 (BIND) [PMID 15688035].
H4C2 interacts with CCNA2 (BIND) [PMID 15616580]; CCNB2 (BioGRID) [PMID 30804502]; CCND2 (BIND) [PMID 15616580]; CCNF (BioGRID) [PMID 33729478, 36114006]; CCT2 (BioGRID) [PMID 27248496]; CD247 (IntAct) [PMID 24502978]; CD2BP2 (BioGRID) [PMID 30804502]; CDAN1 (BioGRID) [PMID 24981860]; CDC16 (BioGRID) [PMID 27248496, 30804502]; CDC23 (BioGRID) [PMID 27248496, 30804502]; CDC26 (BioGRID) [PMID 30804502]; CDC27 (BioGRID) [PMID 30804502]; CDC40 (BioGRID) [PMID 30804502]; CDC5L (BioGRID) [PMID 30804502]; CDC6 (BioGRID) [PMID 30804502]; CDC73 (BioGRID) [PMID 30804502]; CDCA2 (BioGRID) [PMID 30804502]; CDCA3 (BIND) [PMID 15616580]; CDCA5 (BioGRID) [PMID 30804502]; CDCA7L (BioGRID) [PMID 30804502]; CDK1 (BioGRID) [PMID 21840486]; CDK13 (BioGRID) [PMID 30804502]; CDK2 (BioGRID) [PMID 21840486]; CDK2AP1 (BioGRID) [PMID 30804502]; CDK4 (BIND) [PMID 15616580].
H4C2 interacts with CDK5RAP2 (BioGRID) [PMID 29162697]; CDK7 (BioGRID) [PMID 36042349]; CDK9 (BioGRID) [PMID 26209609]; CDKAL1 (BioGRID) [PMID 30804502]; CDKN1A (BIND) [PMID 15688035, 15710329, 15765097]; CDKN1B (BIND) [PMID 15616580]; CDY2A (IntAct/BioGRID) [PMID 24981860]; CDY2B (IntAct/BioGRID) [PMID 24981860]; CDYL (BioGRID) [PMID 30804502]; CEBPA (BioGRID) [PMID 30804502]; CEBPB (BioGRID) [PMID 30804502]; CEBPD (BioGRID) [PMID 30804502]; CEBPG (BioGRID) [PMID 30804502]; CEBPZ (BioGRID) [PMID 30804502]; CELF1 (BioGRID) [PMID 27248496, 30804502]; CENPA (IntAct/DIP/BioGRID) [PMID 15009096, 16622419, 19410544, 20080577, 20739937, 21478274 and 5 more]; CENPE (BIND) [PMID 15616580]; CENPF (BioGRID) [PMID 30804502]; CENPQ (IntAct/BioGRID) [PMID 26496610]; CENPS (BioGRID) [PMID 30804502]; CENPV (BioGRID) [PMID 30804502]; CENPX (BioGRID) [PMID 30804502]; CEP250 (BioGRID) [PMID 23443559]; CEP290 (BioGRID) [PMID 30804502]; CEP57 (BioGRID) [PMID 23443559].
H4C2 interacts with CERS2 (BioGRID) [PMID 30804502]; CETN2 (BioGRID) [PMID 27248496, 30804502]; CFAP298 (BIND) [PMID 15345777]; CFAP300 (IntAct/BioGRID) [PMID 30021884]; CFLAR (IntAct) [PMID 24502978]; CFTR (IntAct) [PMID 29924966, 36012204]; CGAS (BIND) [PMID 15688035]; CHAF1A (IntAct/BioGRID) [PMID 21724829, 22228774, 24981860, 28514442, 30804502, 33961781 and 1 more]; CHAF1B (IntAct/BioGRID) [PMID 21724829, 24981860, 28514442, 30804502, 33961781, 35831314]; CHAMP1 (IntAct/BioGRID) [PMID 24981860, 27248496, 30804502]; CHCHD1 (BioGRID) [PMID 32877691]; CHD1L (BioGRID) [PMID 30804502]; CHD2 (BioGRID) [PMID 30804502]; CHD3 (BioGRID) [PMID 27248496, 28977666, 30804502]; CHD4 (BioGRID) [PMID 28977666, 30804502, 32251276, 32744500]; CHD6 (BioGRID) [PMID 30804502]; CHD7 (BioGRID) [PMID 27248496, 30804502]; CHD8 (BioGRID) [PMID 27248496]; CHD9 (BioGRID) [PMID 27248496]; CHERP (BioGRID) [PMID 30804502]; CHMP4B (BioGRID) [PMID 31586073]; CHRAC1 (BioGRID) [PMID 30804502]; CHTOP (BioGRID) [PMID 30804502]; CIC (BioGRID) [PMID 29844126, 30804502]; CIITA (BIND) [PMID 15502823].
H4C2 interacts with CIT (BioGRID) [PMID 31586073]; CITED2 (BIND) [PMID 15688035]; CIZ1 (BioGRID) [PMID 30804502]; CKAP2 (BioGRID) [PMID 30804502]; CKAP4 (BioGRID) [PMID 30804502, 34079125]; CKAP5 (BioGRID) [PMID 30804502]; CLASP2 (BIND) [PMID 15688037]; CLASRP (BioGRID) [PMID 30804502]; CLN6 (BioGRID) [PMID 30804502]; CLOCK (BioGRID) [PMID 30804502]; CLU (BIND) [PMID 15765097]; CMAS (BioGRID) [PMID 30804502]; CMTR1 (BioGRID) [PMID 30320910]; CNGB3 (BIND) [PMID 15765097]; CNOT1 (BioGRID) [PMID 27248496]; CNR1 (BIND) [PMID 15688035]; COIL (BioGRID) [PMID 30804502]; COL23A1 (IntAct/BioGRID) [PMID 30021884]; COPA (BioGRID) [PMID 30804502]; COPB1 (BioGRID) [PMID 27248496]; COPE (BioGRID) [PMID 27248496]; COPRS (IntAct/BioGRID) [PMID 18404153]; COPS2 (BioGRID) [PMID 17339334]; COPS5 (BioGRID) [PMID 21145461]; COX5A (BioGRID) [PMID 30804502].
H4C2 interacts with CPSF1 (BioGRID) [PMID 30804502]; CPSF2 (BioGRID) [PMID 27248496, 30804502]; CPSF3 (BioGRID) [PMID 30804502]; CPSF4 (BioGRID) [PMID 30804502]; CPSF7 (BioGRID) [PMID 30804502]; CPT1A (BioGRID) [PMID 30804502]; CRB2 (BioGRID) [PMID 17190600]; CREB1 (BioGRID) [PMID 30804502]; CREB3L2 (BioGRID) [PMID 30804502]; CREBBP (IntAct/DIP/BioGRID) [PMID 10097092, 11163245, 12566391, 12665567, 14720327, 15005629 and 4 more]; CREM (BioGRID) [PMID 30804502]; CRY1 (IntAct) [PMID 23133559]; CRYZL1 (BIND) [PMID 15345777]; CSE1L (BioGRID) [PMID 27248496]; CSTF2 (BioGRID) [PMID 30804502]; CTAG2 (BIND) [PMID 15765097]; CTBP1 (IntAct) [PMID 31041561]; CTCF (BioGRID) [PMID 30804502]; CTDP1 (BioGRID) [PMID 35831314]; CTDSPL (BIND) [PMID 15688037]; CTDSPL2 (BioGRID) [PMID 30804502]; CTNNB1 (BioGRID) [PMID 27684187]; CTNNBL1 (BioGRID) [PMID 21385873]; CTR9 (BioGRID) [PMID 30804502]; CUL1 (BioGRID) [PMID 22863883, 30804502].
H4C2 interacts with CUL2 (BioGRID) [PMID 21145461]; CUL3 (BioGRID) [PMID 21145461, 35563538]; CUL4A (BioGRID) [PMID 30804502]; CUL4B (BioGRID) [PMID 28225217]; CUL5 (BioGRID) [PMID 21145461]; CUL7 (BioGRID) [PMID 24711643]; CUL9 (BioGRID) [PMID 33705438]; CUX1 (BioGRID) [PMID 27248496, 30804502]; CWC15 (BioGRID) [PMID 30804502]; CXCL10 (BIND) [PMID 15616580]; CXCL8 (BIND) [PMID 15616580]; CXXC1 (BioGRID) [PMID 18082152, 30804502]; CXXC5 (BioGRID) [PMID 30804502]; CYLD (BioGRID) [PMID 27591049]; CYP17A1 (IntAct) [PMID 22927646]; DAG1 (IntAct) [PMID 30914516]; DAXX (IntAct/DIP/BioGRID) [PMID 12140263, 19862764, 21724829, 23075851, 23142979, 24981860 and 6 more]; DBN1 (BioGRID) [PMID 27248496]; DCLRE1A (BioGRID) [PMID 30804502]; DCLRE1B (BioGRID) [PMID 30804502]; DCN (BIND) [PMID 15616580]; DCTN1 (BioGRID) [PMID 27248496]; DDA1 (BioGRID) [PMID 37689310]; DDB1 (IntAct/BioGRID) [PMID 27248496, 30804502, 31142837]; DDB2 (IntAct/BioGRID) [PMID 27248496, 30804502, 31142837].
H4C2 interacts with DDOST (BioGRID) [PMID 30804502]; DDRGK1 (BioGRID) [PMID 32807901]; DDX1 (BioGRID) [PMID 27248496]; DDX11 (BIND) [PMID 15616580]; DDX17 (BioGRID) [PMID 30804502]; DDX18 (BioGRID) [PMID 30804502]; DDX21 (BioGRID) [PMID 30804502]; DDX23 (BioGRID) [PMID 30804502]; DDX24 (BioGRID) [PMID 27248496, 30804502, 35864588]; DDX39B (BioGRID) [PMID 30804502]; DDX3X (IntAct/BioGRID) [PMID 22810585, 30804502]; DDX41 (BioGRID) [PMID 30804502]; DDX42 (BioGRID) [PMID 30804502]; DDX46 (BioGRID) [PMID 30804502]; DDX47 (BioGRID) [PMID 30804502]; DDX5 (BioGRID) [PMID 30804502]; DDX50 (BioGRID) [PMID 30804502]; DDX51 (BioGRID) [PMID 30804502]; DDX52 (BioGRID) [PMID 27248496, 30804502]; DDX54 (BioGRID) [PMID 30804502]; DDX56 (BioGRID) [PMID 30804502]; DEAF1 (BioGRID) [PMID 30804502]; DEK (IntAct/BioGRID) [PMID 12140263, 16696975, 30804502]; DENND3 (IntAct/BioGRID) [PMID 30021884]; DENND6A (BioGRID) [PMID 34079125].
H4C2 interacts with DENR (BioGRID) [PMID 27248496]; DERL1 (BioGRID) [PMID 28137758, 30804502]; DHCR24 (BioGRID) [PMID 30804502]; DHFR2 (BioGRID) [PMID 34079125]; DHX15 (BioGRID) [PMID 30804502]; DHX33 (BioGRID) [PMID 30804502]; DHX38 (BioGRID) [PMID 30804502]; DHX8 (BioGRID) [PMID 30804502]; DHX9 (IntAct/BioGRID) [PMID 24502978, 27248496, 30804502]; DIDO1 (BioGRID) [PMID 30804502]; DKC1 (BioGRID) [PMID 27248496, 30804502]; DLGAP5 (BioGRID) [PMID 30804502]; DMAP1 (IntAct/BioGRID) [PMID 24463511, 30804502]; DNAJA1 (BioGRID) [PMID 27248496, 30804502]; DNAJA2 (IntAct/BioGRID) [PMID 19862764, 27248496, 30804502]; DNAJA3 (BioGRID) [PMID 30804502]; DNAJC1 (BioGRID) [PMID 30804502]; DNAJC19 (BioGRID) [PMID 30804502]; DNAJC28 (BIND) [PMID 15345777]; DNAJC9 (BioGRID) [PMID 19862764, 27248496, 30804502, 33957083, 35271311]; DNASE1L3 (IntAct) [PMID 24502978]; DNHD1 (IntAct) [PMID 24502978]; DNM2 (BioGRID) [PMID 27248496]; DNMT1 (IntAct/BioGRID) [PMID 30021884, 30804502]; DNMT3L (BioGRID) [PMID 17687327].
H4C2 interacts with DNTTIP1 (BioGRID) [PMID 30804502]; DNTTIP2 (BioGRID) [PMID 12786946, 30804502]; DOCK5 (BioGRID) [PMID 30804502]; DPF2 (BioGRID) [PMID 28533407, 29429572]; DPF3 (IntAct) [PMID 18765789]; DPM1 (BioGRID) [PMID 30804502]; DPY30 (BioGRID) [PMID 27248496, 30804502]; DR1 (BioGRID) [PMID 30804502]; DSCAM (BIND) [PMID 15345777]; DSP (BioGRID) [PMID 30804502]; DST (BioGRID) [PMID 30804502]; DTX2 (IntAct/BioGRID) [PMID 30021884]; DTX3L (BioGRID) [PMID 19818714]; DYNC1I2 (BioGRID) [PMID 27248496]; DYNLL1 (BioGRID) [PMID 30804502]; DYRK1A (BioGRID) [PMID 10644696]; E2F6 (BioGRID) [PMID 30804502]; E4F1 (BioGRID) [PMID 30804502]; EBAG9 (BIND) [PMID 15765097]; EBNA1BP2 (BioGRID) [PMID 30804502]; ECT2 (BioGRID) [PMID 31586073]; EDC4 (BioGRID) [PMID 27248496]; EEA1 (BioGRID) [PMID 27248496]; EED (BioGRID) [PMID 24457600, 30804502]; EEF1A1 (BIND) [PMID 15688035].
H4C2 interacts with EEF1E1 (BioGRID) [PMID 30804502]; EEF1G (IntAct) [PMID 24502978]; EFTUD2 (BioGRID) [PMID 28515276, 30804502]; EGFR (IntAct) [PMID 24189400]; EHMT1 (BioGRID) [PMID 30804502, 33961781]; EHMT2 (BioGRID) [PMID 30804502, 33961781]; EI24 (BioGRID) [PMID 30804502]; EID1 (BioGRID) [PMID 11964378]; EIF3E (BioGRID) [PMID 27248496]; EIF3L (BioGRID) [PMID 35831314]; EIF4A3 (IntAct/BioGRID) [PMID 23084401, 27248496, 30804502]; EIF4B (BioGRID) [PMID 29228324]; EIF4G2 (BioGRID) [PMID 30804502]; EIF5A (IntAct) [PMID 24502978]; EIF6 (BioGRID) [PMID 30804502]; ELAVL1 (BioGRID) [PMID 30804502]; ELF2 (BioGRID) [PMID 30804502]; ELF4 (BioGRID) [PMID 30804502]; ELK4 (IntAct/BioGRID) [PMID 31980649]; ELOB (BioGRID) [PMID 30804502]; ELOC (BioGRID) [PMID 30804502]; ELOVL1 (BioGRID) [PMID 30804502]; ELP3 (BioGRID) [PMID 11818576]; EMD (BioGRID) [PMID 30804502]; EME1 (BioGRID) [PMID 30804502].
H4C2 interacts with EMSY (BioGRID) [PMID 30804502]; EMX2 (IntAct/BioGRID) [PMID 30021884]; ENO2 (BIND) [PMID 15616580]; ENPP2 (BIND) [PMID 15765097]; ENY2 (BioGRID) [PMID 30804502]; EP300 (BIND/BioGRID) [PMID 8945521, 10607594, 11163245, 11689053, 11689448, 11691934 and 33 more]; EP400 (IntAct/BioGRID) [PMID 24463511, 27248496, 30804502]; EPB41L2 (BioGRID) [PMID 27248496]; EPC1 (IntAct/BioGRID) [PMID 24463511, 30804502]; EPC2 (IntAct/BioGRID) [PMID 24463511, 30804502]; EPHA3 (BIND) [PMID 15688037]; EPN1 (BioGRID) [PMID 35271311]; EPOP (BioGRID) [PMID 30804502]; EPPK1 (BioGRID) [PMID 27248496]; EPRS1 (BioGRID) [PMID 27248496, 30804502]; EPS15 (BioGRID) [PMID 19380743]; ERC1 (BIND) [PMID 15616580]; ERCC6 (BioGRID) [PMID 11003660]; ERF (BioGRID) [PMID 30804502]; ERH (BioGRID) [PMID 27248496, 30804502]; ESCO1 (BioGRID) [PMID 30804502]; ESR2 (IntAct/BioGRID) [PMID 21182203, 21951318]; ESYT2 (BioGRID) [PMID 30804502]; ETAA1 (IntAct/BioGRID) [PMID 26496610]; EVA1C (BIND) [PMID 15345777].
H4C2 interacts with EWSR1 (IntAct/BioGRID) [PMID 24502978, 30804502]; EXO1 (BioGRID) [PMID 30804502, 32966758]; EXOC2 (BioGRID) [PMID 27248496]; EXOC3 (BioGRID) [PMID 27248496]; EXOC4 (BioGRID) [PMID 27248496]; EXOC7 (BioGRID) [PMID 27248496]; EXOSC1 (BioGRID) [PMID 30804502]; EXOSC10 (BioGRID) [PMID 30804502]; EXOSC2 (BioGRID) [PMID 30804502]; EXOSC3 (BioGRID) [PMID 30804502]; EXOSC4 (BioGRID) [PMID 30804502]; EXOSC6 (BioGRID) [PMID 30804502]; EXT1 (BIND) [PMID 15765097]; EYA4 (BioGRID) [PMID 30804502]; EZH2 (BioGRID) [PMID 24457600, 27248496, 30804502, 36517590]; EZR (BIND) [PMID 15688035]; FA2H (BioGRID) [PMID 30804502]; FAAP24 (BioGRID) [PMID 30804502]; FADS1 (BioGRID) [PMID 30804502]; FAF1 (BioGRID) [PMID 22863883]; FANCA (BioGRID) [PMID 30804502]; FANCD2 (BioGRID) [PMID 22828868, 31180492]; FANCM (BioGRID) [PMID 30804502]; FAU (BioGRID) [PMID 30804502]; FBL (BioGRID) [PMID 27248496, 30804502].
H4C2 interacts with FBP1 (BioGRID) [PMID 32041737]; FBXL6 (BioGRID) [PMID 30804502]; FBXO11 (BioGRID) [PMID 30804502]; FBXO28 (BioGRID) [PMID 30804502]; FBXO6 (BioGRID) [PMID 22268729]; FBXO8 (BIND) [PMID 15616580]; FBXW7 (BioGRID) [PMID 33658012]; FEN1 (DIP) [PMID 26751069]; FGF2 (BIND) [PMID 15616580]; FGFR1 (BIND) [PMID 15765097]; FH (IntAct/DIP/BioGRID) [PMID 26237645]; FHIT (BIND) [PMID 15688037]; FHL2 (BioGRID) [PMID 30804502]; FIP1L1 (BioGRID) [PMID 30804502]; FIZ1 (BioGRID) [PMID 30804502]; FKBP11 (BioGRID) [PMID 30804502]; FKBP14 (IntAct/BioGRID) [PMID 19862764]; FLYWCH1 (BioGRID) [PMID 30804502]; FMR1 (BioGRID) [PMID 30804502]; FN1 (BioGRID) [PMID 19738201]; FNBP4 (BioGRID) [PMID 30804502]; FNDC3A (BioGRID) [PMID 32963011]; FOLR1 (BioGRID) [PMID 34185411]; FOS (BioGRID) [PMID 30804502]; FOSL1 (BioGRID) [PMID 30804502].
H4C2 interacts with FOSL2 (BioGRID) [PMID 30804502]; FOXC1 (BioGRID) [PMID 30804502]; FOXK1 (BioGRID) [PMID 30804502]; FOXK2 (BioGRID) [PMID 30804502]; FOXL2 (BioGRID) [PMID 30804502]; FOXO1 (BioGRID) [PMID 36964488]; FOXO3 (BIND) [PMID 15688035]; FOXP4 (BIND) [PMID 15688035]; FRG1 (BioGRID) [PMID 30804502]; FTSJ3 (BioGRID) [PMID 30804502]; FUBP3 (BioGRID) [PMID 30804502]; FUS (IntAct/BioGRID) [PMID 25192599, 27460707, 30804502]; FYTTD1 (BioGRID) [PMID 30804502]; G2E3 (BioGRID) [PMID 30804502]; GABARAP (IntAct) [PMID 20562859]; GABARAPL1 (IntAct) [PMID 20562859]; GABARAPL2 (IntAct) [PMID 20562859]; GAP43 (BIND/BioGRID) [PMID 15688037, 33961781]; GAPDH (BIND/IntAct) [PMID 15616580, 25417112]; GAR1 (BioGRID) [PMID 30804502]; GARS1 (BioGRID) [PMID 22863883]; GART (BIND) [PMID 15345777]; GATA2 (BioGRID) [PMID 30804502]; GATA6 (BioGRID) [PMID 30804502]; GATAD1 (BioGRID) [PMID 30804502].
H4C2 interacts with GATAD2A (BioGRID) [PMID 16415179, 30804502]; GATAD2B (BioGRID) [PMID 16415179, 30804502]; GCG (BioGRID) [PMID 30713523]; GET1 (BIND) [PMID 15345777]; GFPT1 (BioGRID) [PMID 22863883]; GJA1 (BIND) [PMID 15688035]; GJB1 (BIND) [PMID 15616580]; GLDC (BioGRID) [PMID 34244482]; GLI1 (IntAct) [PMID 25490446]; GLYR1 (BioGRID) [PMID 30804502]; GNAS (BioGRID) [PMID 33961781]; GNB2 (BioGRID) [PMID 23326349]; GNL3 (BioGRID) [PMID 30804502]; GOSR1 (BioGRID) [PMID 30804502]; GPATCH1 (BioGRID) [PMID 30804502]; GPATCH4 (BioGRID) [PMID 30804502]; GPATCH8 (BioGRID) [PMID 30804502]; GPS2 (BioGRID) [PMID 30804502]; GRB2 (IntAct/BioGRID) [PMID 12577067, 19380743, 31980649]; GRWD1 (BioGRID) [PMID 30804502]; GSG1 (BIND) [PMID 15616580]; GSK3A (IntAct/BioGRID) [PMID 30824926]; GSK3B (IntAct/BioGRID) [PMID 30824926]; GSTP1 (BIND) [PMID 15765097]; GTF2E2 (BIND) [PMID 15765097].
H4C2 interacts with GTF2I (BioGRID) [PMID 27248496, 30804502]; GTF2IRD1 (BioGRID) [PMID 30804502]; GTF3C1 (BioGRID) [PMID 27248496, 30804502]; GTF3C2 (BioGRID) [PMID 30804502]; GTF3C3 (BioGRID) [PMID 27248496]; GTF3C4 (BioGRID) [PMID 27248496, 30804502]; GTF3C5 (BioGRID) [PMID 30804502]; GTPBP4 (BioGRID) [PMID 30804502]; H1-0 (BioGRID) [PMID 30804502, 35271311]; H1-1 (IntAct/BioGRID) [PMID 30021884]; H1-10 (BioGRID) [PMID 30804502]; H1-2 (IntAct/BioGRID) [PMID 27248496, 30021884, 30804502]; H1-4 (IntAct/BioGRID) [PMID 17540172, 30804502]; H1-5 (IntAct/BioGRID) [PMID 30021884, 30804502]; H1-6 (BioGRID) [PMID 30804502]; H2AC1 (IntAct) [PMID 27992841]; H2AC11 (IntAct/BioGRID) [PMID 24463511, 33961781]; H2AC12 (IntAct/DIP) [PMID 26237645, 30021884]; H2AC13 (IntAct/BioGRID) [PMID 24463511, 33961781]; H2AC14 (IntAct/BioGRID) [PMID 30021884]; H2AC15 (IntAct/BioGRID) [PMID 24463511, 33961781]; H2AC16 (IntAct/BioGRID) [PMID 24463511, 33961781]; H2AC17 (IntAct/BioGRID) [PMID 24463511, 33961781]; H2AC18 (BioGRID) [PMID 27248496]; H2AC19 (BioGRID) [PMID 27248496].
H4C2 interacts with H2AC20 (BioGRID) [PMID 8598932, 14578449, 22467210, 33961781]; H2AC21 (IntAct/BioGRID) [PMID 27248496, 30021884, 33961781]; H2AC25 (BioGRID) [PMID 30804502]; H2AC4 (IntAct/DIP/BioGRID) [PMID 20498094, 21743476, 27248496, 29643506, 30021884, 30287617 and 3 more]; H2AC6 (BIND) [PMID 15688035]; H2AC7 (IntAct/BioGRID) [PMID 27992841, 30804502]; H2AC8 (IntAct/DIP/BioGRID) [PMID 20498094, 21743476, 27248496, 29643506, 30021884, 30287617 and 3 more]; H2AX (IntAct/BioGRID) [PMID 16522924, 18285460, 20000738, 20224553, 24981860, 26095369 and 5 more]; H2AZ1 (BIND/IntAct/DIP/BioGRID) [PMID 11101893, 22493515, 24463511, 26237645, 27248496, 35271311]; H2AZ2 (IntAct/BioGRID) [PMID 24502978, 30804502]; H2BC1 (IntAct) [PMID 27992841]; H2BC10 (IntAct/DIP/BioGRID) [PMID 24463511, 26237645, 27992841, 34079125]; H2BC11 (BIND/IntAct/DIP/BioGRID) [PMID 15688035, 20498094, 21743476, 24981860, 27248496, 29643506 and 3 more]; H2BC12 (BioGRID) [PMID 27248496, 30804502]; H2BC12L (IntAct/BioGRID) [PMID 30021884]; H2BC13 (BIND/IntAct/BioGRID) [PMID 15688035, 30021884]; H2BC14 (IntAct/BioGRID) [PMID 30021884, 30804502, 35831314]; H2BC15 (BioGRID) [PMID 30804502]; H2BC17 (BioGRID) [PMID 27248496, 33961781]; H2BC18 (IntAct/BioGRID) [PMID 30021884]; H2BC20P (IntAct/BioGRID) [PMID 30021884]; H2BC21 (IntAct/BioGRID) [PMID 14578449, 30021884, 35271311]; H2BC3 (DIP/BioGRID) [PMID 25533843, 26237645, 27248496, 35938192]; H2BC4 (IntAct/DIP/BioGRID) [PMID 24463511, 26237645, 27992841, 34079125]; H2BC5 (IntAct/BioGRID) [PMID 27248496, 30021884, 30804502, 33961781].
H4C2 interacts with H2BC6 (IntAct/DIP/BioGRID) [PMID 24463511, 26237645, 27992841, 34079125]; H2BC7 (IntAct/DIP/BioGRID) [PMID 24463511, 26237645, 27992841, 34079125]; H2BC8 (IntAct/DIP/BioGRID) [PMID 24463511, 26237645, 27992841, 34079125]; H2BC9 (IntAct/BioGRID) [PMID 30021884, 30804502]; H3-3A (IntAct/DIP/BioGRID) [PMID 14718166, 21596426, 21724829, 23075851, 23142979, 24183680 and 8 more]; H3-3B (IntAct/DIP/BioGRID) [PMID 14718166, 21596426, 21724829, 23075851, 23142979, 24183680 and 8 more]; H3-4 (IntAct/DIP/BioGRID) [PMID 20498094, 20953179, 30021884]; H3-7 (BioGRID) [PMID 30021884, 33961781]; H3C1 (IntAct/DIP/BioGRID) [PMID 8598932, 12079350, 14578449, 14718166, 16622419, 18571423 and 25 more]; H3C10 (IntAct/DIP/BioGRID) [PMID 8598932, 12079350, 14578449, 14718166, 16622419, 18571423 and 25 more]; H3C11 (IntAct/DIP/BioGRID) [PMID 8598932, 12079350, 14578449, 14718166, 16622419, 18571423 and 25 more]; H3C12 (IntAct/DIP/BioGRID) [PMID 8598932, 12079350, 14578449, 14718166, 16622419, 18571423 and 25 more]; H3C13 (IntAct/DIP/BioGRID) [PMID 21596426, 23075851, 26167883, 27248496, 29104064, 30021884 and 1 more]; H3C14 (IntAct/DIP/BioGRID) [PMID 21596426, 23075851, 26167883, 27248496, 29104064, 30021884 and 1 more]; H3C15 (IntAct/DIP/BioGRID) [PMID 21596426, 23075851, 26167883, 27248496, 29104064, 30021884 and 1 more]; H3C2 (IntAct/DIP/BioGRID) [PMID 8598932, 12079350, 14578449, 14718166, 16622419, 18571423 and 25 more]; H3C3 (IntAct/DIP/BioGRID) [PMID 8598932, 12079350, 14578449, 14718166, 16622419, 18571423 and 25 more]; H3C4 (IntAct/DIP/BioGRID) [PMID 8598932, 12079350, 14578449, 14718166, 16622419, 18571423 and 25 more]; H3C6 (IntAct/DIP/BioGRID) [PMID 8598932, 12079350, 14578449, 14718166, 16622419, 18571423 and 25 more]; H3C7 (IntAct/DIP/BioGRID) [PMID 8598932, 12079350, 14578449, 14718166, 16622419, 18571423 and 25 more]; H3C8 (IntAct/DIP/BioGRID) [PMID 8598932, 12079350, 14578449, 14718166, 16622419, 18571423 and 25 more]; HADHA (BioGRID) [PMID 27248496, 30804502]; HADHB (BioGRID) [PMID 30804502]; HAT1 (IntAct/DIP/BioGRID) [PMID 9427644, 19862764, 22228774, 22615379, 28514442, 29104064 and 2 more]; HCFC1 (BioGRID) [PMID 30804502].
H4C2 interacts with HCFC2 (BioGRID) [PMID 30804502]; HDAC1 (IntAct/DIP/BioGRID) [PMID 10220385, 14578449, 21531907, 21983900, 24722339, 26496610 and 2 more]; HDAC2 (IntAct/DIP/BioGRID) [PMID 12140263, 12626569, 21531907, 24722339, 30804502, 35271311]; HDAC3 (BioGRID) [PMID 15832170, 24722339, 30804502]; HDAC4 (IntAct) [PMID 10220385]; HDAC5 (IntAct/BioGRID) [PMID 10220385, 21081666]; HDAC6 (IntAct/BioGRID) [PMID 10220385, 21090589, 35676659]; HDAC7 (BIND) [PMID 15616580]; HDAC8 (BioGRID) [PMID 10926844, 21499270]; HDAC9 (BioGRID) [PMID 12590135]; HDGF (IntAct/BioGRID) [PMID 21907836]; HDGFL2 (BioGRID) [PMID 30804502]; HEATR1 (BioGRID) [PMID 30804502]; HELLS (BioGRID) [PMID 30804502]; HELQ (IntAct/BioGRID) [PMID 24981860]; HERPUD1 (BIND) [PMID 15765097]; HERPUD2 (BioGRID) [PMID 20943666]; HES5 (IntAct) [PMID 25490446]; HES7 (BioGRID) [PMID 30804502]; HESX1 (BIND) [PMID 15688037]; HEXIM1 (BioGRID) [PMID 29845934]; HEY1 (BIND) [PMID 15765097]; HIF1A (BioGRID) [PMID 27320910, 30804502]; HIGD1A (BioGRID) [PMID 30804502]; HIRA (BioGRID) [PMID 21724829, 30804502, 33961781].